positive regulation of corticotropin-releasing hormone secretion
Sus scrofa, Gene Ontology annotations

Any process that activates or increases the frequency, rate or extent of the regulated release of corticotropin-releasing hormone from a cell.

Identifier: GO:0051466
Synonyms: positive regulation of corticotropin-releasing factor secretion; positive regulation of CRF secretion; positive regulation of CRH secretion; up regulation of corticotropin-releasing hormone secretion; up-regulation of corticotropin-releasing hormone secretion; upregulation of corticotropin-releasing hormone secretion
Parent terms: is a regulation of corticotropin-releasing hormone secretion; is a positive regulation of peptide hormone secretion
Regulates: positively regulates corticotropin-releasing hormone secretion
Aspect: biological process
Evidence codes: IEA electronic annotation

Genes annotated directly (1):
- TNFSF11 (TNF superfamily member 11): involved in, IEA
